# Albuminuria

Organism: Homo sapiens
Source: DisGeNET, curated associations
Class: Finding

Associated genes (24):
- ACE (angiotensin I converting enzyme): score 0.51; CTD; 1 papers
- INS (insulin): score 0.50; CTD; 1 papers
- AGT (angiotensinogen): score 0.30; CTD; 3 papers
- CASP1 (caspase 1): score 0.30; CTD; 1 papers
- CD38 (CD38 molecule): score 0.30; CTD; 1 papers
- CP (ceruloplasmin): score 0.30; CTD; 1 papers
- GPC5 (glypican 5): score 0.30; CTD; 1 papers
- GNAQ (G protein subunit alpha q): score 0.30; CTD; 1 papers
- IL6 (interleukin 6): score 0.30; CTD; 1 papers
- LEPR (leptin receptor): score 0.30; CTD; 3 papers
- NCK1 (NCK adaptor protein 1): score 0.30; CTD; 1 papers
- NPHS1 (NPHS1 adhesion molecule, nephrin): score 0.30; CTD; 1 papers
- PTGS2 (prostaglandin-endoperoxide synthase 2): score 0.30; CTD; 1 papers
- REN (renin): score 0.30; CTD; 2 papers
- SOD2 (superoxide dismutase 2): score 0.30; CTD; 1 papers
- TNF (tumor necrosis factor): score 0.30; CTD; 1 papers
- NPHS2 (NPHS2 stomatin family member, podocin): score 0.30; CTD; 1 papers
- NCK2 (NCK adaptor protein 2): score 0.30; CTD; 1 papers
- PYCARD (PYD and CARD domain containing): score 0.30; CTD; 1 papers
- TSLP (thymic stromal lymphopoietin): score 0.30; CTD; 1 papers
- MIR130A (microRNA 130a): score 0.30; CTD; 1 papers
- MIR145 (microRNA 145): score 0.30; CTD; 1 papers
- MIR155 (microRNA 155): score 0.30; CTD; 1 papers
- MIR424 (microRNA 424): score 0.30; CTD; 1 papers

UMLS: C0001925
